Organism: Rattus norvegicus
Source: Gene Ontology annotations
Aspect: biological process
Evidence codes: IEA electronic annotation; IEP expression pattern; ISO sequence orthology

Genes annotated directly (3):
- Myc (MYC proto-oncogene, bHLH transcription factor): involved in, IEP PMID:9848127
- Ube2d2b (ubiquitin-conjugating enzyme E2D 2B): involved in, IEP PMID:24212999
- Slc38a2 (solute carrier family 38, member 2): involved in, IEA; ISO

GO term: cellular response to arsenite(3-)
Any process that results in a change in state or activity of a cell (in terms of movement, secretion, enzyme production, gene expression, etc.) as a result of an arsenite(3-) stimulus.
Identifier: GO:1903841
Parent terms: is a cellular response to arsenic-containing substance; is a cellular response to oxygen-containing compound; is a response to arsenite(3-)
